# MAFA (MAF bZIP transcription factor A)

Organism: Homo sapiens
Source: ChEA3 tissue library, other lower GI
Content: genes co-expressed with the factor in samples of this tissue

Co-expressed genes (300):
NME2P1, AC007272.3, RP11-17M15.2, RPL7P60, PFN1P4, RP11-505K9.4, ZBTB32, ZBTB45P1, LRRC77P, ACSM4, RP11-1223D19.2, RP11-586K12.13, ANTXRLP1, CEACAM20, VENTXP6, API5P2, TMEM247, RBMY2TP, TRBV27, RP11-15B24.3, HMGN2P47, AC025263.3, TRGV1, RP11-84A14.6, GPR79P,
BMS1P7, SLC25A24P1, PFN1P3, GS1-600G8.4, ENPP7P7, MOXD2P, RP11-141C7.5, ENPP7P3, AC096579.13, CYP4F23P, TRGV3, RP11-403I13.9, RP11-123K3.4, PPP1R2P1, RP11-403I13.4, RBMY2EP, CPLX3, AC027682.1, PDZK1P1, AKR1C8, RP11-157L3.6, RP11-481L19.3, RP11-69H7.2, RP11-690I21.3, CTXN2,
NIPA2P1, KRT89P, ANTXRL, CH17-478G19.2, RP11-403P17.5, NBPF5P, RP11-440I14.4, NBPF4, RP11-343C2.9, CYP4F25P, DEFB109B, RP11-23J9.6, PTMAP4, HSFY2, AC010642.2, AC007228.8, RP11-481L19.2, NBPF6, MRPS6P2, CTD-2547E10.6, ST3GAL1P1, OR5BK1P, BP-2171C21.2, ATXN3L, RP11-474N8.9,
RP5-1059H15.1, OR8B1P, AC130709.1, NBPF7P, OR10Y1P, PKD1L3, SULT1A3, TRGV4, RP11-382B18.5, RP11-885B4.2, RP11-551L14.8, RP11-741G21.1, FAM187B2P, HMGN2P28, MYH1, SERPINA15P, FADS2B, AC090958.5, HCG27, SPTLC1P1, RP13-210D15.9, LILRP2, FAM25A, RP11-345F18.1, TRBV11-1,
FAM74A3, PGBD4P3, PFN1P9, UBE2L2, MALL, RPL23AP1, BMS1P21, XX-FW81066F1.2, OR5BT1P, RP11-100G15.12, IMPA1P1, RP11-12A20.11, RP11-529I21.2, RP11-508N22.9, RP11-536C10.20, MYADML2, AP005242.1, RP1-172N19.1, ENPP7P2, RP11-212P7.1, AC073464.7, FBP2, CTC-250P20.2, STRIP1, CCDC196,
MT1CP, RP11-303G3.6, SLC6A21P, HCG22, AP002884.2, LY6L, ALPP, ENPP7P4, C5orf67, CCDC179, RP11-83J16.3, XKR7, SNX18P26, OR2A42, HMGN2P20, AC213203.1, TRGV5, RP11-262H14.11, AC114737.3, OR5BA1P, SLC25A24P2, GPR61, DEFB109D, RP3-465N24.5, PHB1P8,
RP5-937E21.8, RP11-141C7.2, IFNWP19, RP11-64D22.5, CTC-295J13.3, GLUD1P6, HNRNPA1P33, UOX, HNRNPA1P7, IL36RN, PAGE5, RP11-433C9.3, RP11-402G3.5, PARP4P3, BMS1P3, RP4-614O4.11, PCBP2P1, CTD-2134P3.2, RP11-128B16.5, AC005779.2, OOSP1, RP11-58C22.1, RNY4P13, ZNF705EP, ABCB1,
AP1B1P1, RP11-756A22.7, ACTN3, OR2A1, RP11-236F9.2, FOXD3, FAM238A, ULK4P1, RP11-77K12.5, RPL23AP18, RPL23AP11, BTG1P1, AC243587.1, HMGN2P5, RP11-478C6.2, RP11-392E22.5, FIGNL2, PTCHD3P1, RP11-368M16.7, AC144568.4, CD99P1, NLRP3P1, GOLGA8M, FAM27B, CDRT15,
XXBAC-BPG181B23.6, PGAM2, RP11-454P7.3, SIGLEC6, RP11-550I24.3, RP11-495P10.9, AC093724.2, NUP210P3, MED28P7, PFN1P10, ESRRAP2, RP11-23J9.7, RP5-875O13.7, AF213884.1, PRSS51, RP11-369J21.13, PDXDC1, IDSP1, RPS21P4, SEC16B, TRBV11-3, HNRNPA1P17, UBE2L4, AC010547.9, FMO2,
FAM25G, PFN1P6, RP11-23J9.3, LMAN1L, TRGV2, RP11-214K3.25, RP11-250H24.2, RP11-50E11.2, PRAC2, RP11-193F5.4, KRTAP5-2, HNRNPA1P9, SNX18P2, RP5-875O13.6, CTC-479C5.6, RPL23AP51, AC055876.1, HMGN2P27, RPS9P1, OR8T1P, HNRNPA1P62, TLX1, MGAM2, RBBP4P2, RP3-370M22.8,
GS1-259H13.13, PCBP2, NBPF22P, IL9R, OR2U1P, RP11-576N17.3, RP11-98L12.2, SVIL2P, NKX2-2, RP11-574E24.3, AC007283.4, RP11-12A20.13, SMURF2P1, PPP2R2D, RP11-55J15.2, SPDYE18, HMGN2P35, CTD-2313N18.7, VPS11, MYH2, AP003419.11, CYP4A26P, GREP1, CSPG4P13, RP11-72I2.1,
TMEM238L, IGKJ2, PIK3R6, IGHVII-44-2, KCNJ10, OR52H2P, AL450992.6, STPG4, CHRNB2, RP11-404P21.9, RP11-848G14.2, PDE4DIPP4, ACKR5, SMIM2, RP3-511B24.5, RP11-40F6.1, RP11-1281K21.2, SIGLEC22P, CRHBP, H3C1, RP11-119F19.4, MT1DP, ZNF839P1, KRT18P7, ALX3
